Relations of Homo sapiens MPG in curated interaction databases, through Pathway Commons

MPG interacts with ACAT1 (IntAct) [PMID 17353931]; ACE2 (BioGRID) [PMID 37499664]; APP (BioGRID) [PMID 21832049]; ATF2 (BIND) [PMID 15546613]; ATP5PO (IntAct) [PMID 17353931]; BRD3 (BioGRID) [PMID 30554943]; CACYBP (IntAct) [PMID 17353931]; CAPZA1 (IntAct/BioGRID) [PMID 17353931, 23537643]; CCPG1 (BIND) [PMID 14761960]; CDSN (BioGRID) [PMID 23537643]; CFTR (IntAct) [PMID 36012204]; CIC (BioGRID) [PMID 29844126]; CLASP2 (BioGRID) [PMID 23537643]; CRK (IntAct/BioGRID) [PMID 25814554]; CST6 (BioGRID) [PMID 23537643]; CSTF1 (BioGRID) [PMID 23537643]; DHX33 (BioGRID) [PMID 23537643]; E2F4 (BIND) [PMID 11799067, 15525513, 15782160]; EIF2A (BioGRID) [PMID 26344197]; ELP1 (IntAct/BioGRID) [PMID 26186194, 28514442, 33961781]; ELP2 (IntAct/BioGRID) [PMID 26186194, 28514442, 33961781]; ELP3 (IntAct/BioGRID) [PMID 26186194, 28514442, 33961781]; EP300 (BIND/HPRD) [PMID 14761960]; ESR1 (BIND/IntAct/BioGRID/HPRD) [PMID 14761960, 15345050, 31527615]; ESR2 (BioGRID) [PMID 29509190].
MPG interacts with ETFA (IntAct) [PMID 17353931]; EXOSC9 (BioGRID) [PMID 23537643]; FBLN1 (IntAct/BioGRID) [PMID 17353931]; FBXO7 (BioGRID) [PMID 27503909]; FLG (BioGRID) [PMID 23537643]; FXR2 (BioGRID) [PMID 23537643]; GHITM (BioGRID) [PMID 33961781]; GNL2 (BioGRID) [PMID 23537643]; GNL3 (BioGRID) [PMID 23537643]; GOT2 (IntAct/BioGRID) [PMID 17353931]; GPR182 (IntAct/BioGRID) [PMID 28298427]; GSN (BioGRID) [PMID 23537643]; GSTM3 (IntAct/BioGRID) [PMID 17353931]; H2AC4 (BioGRID) [PMID 27248496]; H2AC8 (BioGRID) [PMID 27248496]; H2BC10 (IntAct/BioGRID) [PMID 25281560]; H2BC4 (IntAct/BioGRID) [PMID 25281560]; H2BC6 (IntAct/BioGRID) [PMID 25281560]; H2BC7 (IntAct/BioGRID) [PMID 25281560]; H2BC8 (IntAct/BioGRID) [PMID 25281560]; H3-4 (BIND) [PMID 16025112]; H3C1 (BioGRID) [PMID 36089195]; H3C10 (BioGRID) [PMID 36089195]; H3C11 (BioGRID) [PMID 36089195]; H3C12 (BioGRID) [PMID 36089195].
MPG interacts with H3C2 (BioGRID) [PMID 36089195]; H3C3 (BioGRID) [PMID 36089195]; H3C4 (BioGRID) [PMID 36089195]; H3C6 (BioGRID) [PMID 36089195]; H3C7 (BioGRID) [PMID 36089195]; H3C8 (BioGRID) [PMID 36089195]; H4C1 (BioGRID) [PMID 30804502]; H4C11 (BioGRID) [PMID 30804502]; H4C12 (BioGRID) [PMID 30804502]; H4C13 (BioGRID) [PMID 30804502]; H4C14 (BioGRID) [PMID 30804502]; H4C15 (BioGRID) [PMID 30804502]; H4C16 (BioGRID) [PMID 30804502]; H4C2 (BioGRID) [PMID 30804502]; H4C3 (BioGRID) [PMID 30804502]; H4C4 (BioGRID) [PMID 30804502]; H4C5 (BioGRID) [PMID 30804502]; H4C6 (BioGRID) [PMID 30804502]; H4C8 (BioGRID) [PMID 30804502]; H4C9 (BioGRID) [PMID 30804502]; HDGF (BioGRID) [PMID 21907836]; HECW2 (BioGRID) [PMID 24163370]; HEXIM1 (BioGRID) [PMID 29845934]; HSD17B14 (IntAct/BioGRID) [PMID 25416956, 25910212, 31515488]; HSPD1 (IntAct/BioGRID) [PMID 30021884].
MPG interacts with HSPE1 (IntAct) [PMID 17353931]; JUN (BIND/IntAct) [PMID 15546613, 25609649]; KBTBD4 (IntAct/BioGRID) [PMID 26186194, 28514442, 33961781]; KDM2A (BioGRID) [PMID 23537643]; KHSRP (BioGRID) [PMID 23537643]; KIF14 (BioGRID) [PMID 31586073]; KIFC1 (BioGRID) [PMID 26344197]; KPRP (BioGRID) [PMID 23537643]; LARP4 (BioGRID) [PMID 23537643]; LHCGR (BioGRID) [PMID 23537643]; LRRC59 (IntAct/BioGRID) [PMID 17353931]; MACF1 (IntAct) [PMID 17353931]; MAP4K2 (BioGRID) [PMID 32640226]; MDC1 (BioGRID) [PMID 22990118]; MIF (IntAct) [PMID 17353931]; MLH1 (IntAct/BioGRID) [PMID 32296183]; MOB1A (IntAct) [PMID 17353931]; MORF4L1 (BioGRID) [PMID 23537643]; MYC (BioGRID) [PMID 29467282]; NCBP1 (BioGRID) [PMID 23537643]; NOC2L (BioGRID) [PMID 23537643]; NPM1 (IntAct/BioGRID) [PMID 26496610]; NUDT21 (IntAct) [PMID 17353931]; OBSCN (BioGRID) [PMID 23537643]; OTUB1 (IntAct/BioGRID) [PMID 26752685].
MPG interacts with PAFAH1B2 (IntAct) [PMID 17353931]; PGRMC1 (IntAct) [PMID 17353931]; PIN4 (IntAct) [PMID 17353931]; PKM (BioGRID) [PMID 23537643]; POLR1F (BioGRID) [PMID 23537643]; POLR2A (BIND) [PMID 15899964]; PPARG (BIND) [PMID 14761960]; PPP1R10 (BioGRID) [PMID 23537643]; PRDX1 (BioGRID) [PMID 23537643]; PRNP (IntAct/BioGRID) [PMID 18482256]; PRPF38B (BioGRID) [PMID 23537643]; PSMA1 (IntAct) [PMID 17353931]; PSMA2 (IntAct) [PMID 17353931]; PSMC2 (IntAct) [PMID 17353931]; PSMD7 (IntAct) [PMID 17353931]; RAB7A (IntAct) [PMID 17353931]; RACGAP1 (BioGRID) [PMID 23537643]; RAD23A (BioGRID/HPRD) [PMID 10854423]; RAD23B (HPRD) [PMID 10854423]; RANBP1 (IntAct/BioGRID) [PMID 17353931]; RARA (BioGRID) [PMID 26496610]; RBL2 (BIND) [PMID 15525513]; REXO2 (IntAct) [PMID 17353931]; RFC4 (BioGRID) [PMID 23537643]; RPA1 (BioGRID) [PMID 24332808].
MPG interacts with RPA2 (BioGRID) [PMID 24332808]; RPA3 (BioGRID) [PMID 24332808]; RPL10 (IntAct/BioGRID) [PMID 26496610]; RPL35A (IntAct) [PMID 17353931]; RPRD2 (BioGRID) [PMID 23537643]; RPS29 (IntAct) [PMID 17353931]; RRP1B (BioGRID) [PMID 23537643]; RRP7A (BioGRID) [PMID 23537643]; RXRA (BIND/HPRD) [PMID 14761960]; SART1 (BioGRID) [PMID 23537643]; SERPINA12 (BioGRID) [PMID 23537643]; SET (IntAct) [PMID 17353931]; SOD2 (IntAct) [PMID 17353931]; SP1 (BIND) [PMID 3040262]; SRSF1 (BioGRID) [PMID 23537643]; TAF1 (BIND) [PMID 15899964, 15988478]; TERF2IP (IntAct/BioGRID) [PMID 21044950]; TFAP2A (BIND) [PMID 3040262]; TFIP11 (BioGRID) [PMID 23537643]; TGOLN2 (BioGRID) [PMID 35696571]; THRB (BIND/HPRD) [PMID 14761960]; TNIP1 (BioGRID) [PMID 36898370]; TP53 (IntAct/BioGRID) [PMID 34591612]; TRIM67 (BioGRID) [PMID 36215168]; UBE2O (BioGRID) [PMID 36273042].
MPG interacts with UHRF1 (BioGRID) [PMID 23537643]; UHRF2 (BioGRID) [PMID 23537643]; USP7 (BioGRID) [PMID 33961781]; XRCC1 (IntAct) [PMID 18971944]; YBX1 (BIND) [PMID 15750632]; ZEB1 (BIND) [PMID 15674322]; ZRANB1 (BioGRID) [PMID 35944360].